Organism: Homo sapiens
Source: Enrichr library Jensen TISSUES
Set type: genes or proteins expressed in a tissue or cell type
Resource: http://tissues.jensenlab.org/

Genes (20):
- LGALS7 (galectin 7)
- DDB1 (damage specific DNA binding protein 1)
- KRT14 (keratin 14)
- LGALS7B (galectin 7B)
- MTAP (methylthioadenosine phosphorylase)
- LAMC2 (laminin subunit gamma 2)
- PADI1 (peptidyl arginine deiminase 1)
- PSAPL1 (prosaposin like 1)
- LAMB3 (laminin subunit beta 3)
- IL15 (interleukin 15)
- DMKN (dermokine)
- DSG4 (desmoglein 4)
- CDSN (corneodesmosin)
- CORO2A (coronin 2A)
- S100A7A (S100 calcium binding protein A7A)
- PKP1 (plakophilin 1)
- CDCP1 (CUB domain containing protein 1)
- KRT2 (keratin 2)
- GRB2 (growth factor receptor bound protein 2)
- LCE6A (late cornified envelope 6A)

Gene set: Epidermis
